# MutLbeta complex binding

Organism: Macaca mulatta
Source: Gene Ontology annotations
Aspect: molecular function
Evidence codes: IEA electronic annotation

Binding to a MutLbeta mismatch repair complex.

Genes annotated directly (2):
- MCM8 (minichromosome maintenance 8 homologous recombination repair factor): enables, IEA
- MCM9 (minichromosome maintenance 9 homologous recombination repair factor): enables, IEA

Identifier: GO:0032406
Parent terms: is a mismatch repair complex binding
